Rab-protein geranylgeranyltransferase complex
Homo sapiens, Gene Ontology annotations

An protein-containing complex which catalyzes of the transfer of a geranyl-geranyl group from geranylgeranyl pyrophosphate to a Rab protein. In mammals it is composed of an alpha and a beta subunit, and associates with an accessory protein Rep (Rab escort protein).

Identifier: GO:0005968
Synonyms: GGTase-II complex; Rab geranylgeranyltransferase complex; RabGGTase complex
Parent terms: is a transferase complex; part of cytoplasm
Aspect: cellular component
Evidence codes: IBA biological aspect of ancestor; IDA direct assay; IEA electronic annotation; IMP mutant phenotype; ISS sequence or structural similarity; TAS traceable author statement

Genes annotated directly (4):
- CHM (CHM Rab escort protein): part of, IDA PMID:7957092; TAS PMID:8380507; IEA; IBA
- RABGGTA (Rab geranylgeranyltransferase subunit alpha): part of, ISS; IBA; IEA
- RABGGTB (Rab geranylgeranyltransferase subunit beta): part of, ISS; IBA
- CHML (CHM like Rab escort protein): part of, IMP PMID:12356470; IEA; IBA
